Female_pudendum
Homo sapiens, Enrichr library Jensen TISSUES

Set type: genes or proteins expressed in a tissue or cell type
Resource: http://tissues.jensenlab.org/

Genes (25):
- CASK (calcium/calmodulin dependent serine protein kinase)
- CASKIN2 (CASK interacting protein 2)
- CD2BP2 (CD2 cytoplasmic tail binding protein 2)
- CD34 (CD34 molecule)
- CDKN2A (cyclin dependent kinase inhibitor 2A)
- CEACAM5 (CEA cell adhesion molecule 5)
- COL17A1 (collagen type XVII alpha 1 chain)
- EGF (epidermal growth factor)
- EGFR (epidermal growth factor receptor)
- EWSR1 (EWS RNA binding protein 1)
- HIF3A (hypoxia inducible factor 3 subunit alpha)
- KANSL2 (KAT8 regulatory NSL complex subunit 2)
- KRT7 (keratin 7)
- KSR1 (kinase suppressor of ras 1)
- LIN7A (lin-7 cell polarity scaffold A)
- LIN9 (lin-9 DREAM MuvB core complex component)
- LINC01191 (long independently transcribed non-coding RNA 1191)
- PDE5A (phosphodiesterase 5A)
- PGR (progesterone receptor)
- PIP (prolactin induced protein)
- SHOC2 (SHOC2 leucine rich repeat scaffold protein)
- SLC25A19 (solute carrier family 25 member 19)
- SRY (sex determining region Y)
- TP53 (tumor protein p53)
- TSC22D2 (TSC22 domain family member 2)
